Organism: Homo sapiens
Source: Harmonizome dataset Reactome Pathways
Set type: pathway
Association: protein-pathway associations from curated pathways
Measurement: association by literature curation

Genes (9):
- PTGDR (prostaglandin D2 receptor)
- PTGDR2 (prostaglandin D2 receptor 2)
- PTGER1 (prostaglandin E receptor 1)
- PTGER2 (prostaglandin E receptor 2)
- PTGER3 (prostaglandin E receptor 3)
- PTGER4 (prostaglandin E receptor 4)
- PTGFR (prostaglandin F receptor)
- PTGIR (prostaglandin I2 receptor)
- TBXA2R (thromboxane A2 receptor)

Gene set: Prostanoid ligand receptors
Link: http://www.reactome.org/PathwayBrowser/#/R-HSA-391908
